positive regulation of mitotic cell cycle spindle assembly checkpoint
Aspergillus nidulans FGSC A4, Gene Ontology annotations

Any process that increases the rate, frequency, or extent of the mitotic cell cycle spindle assembly checkpoint, a cell cycle checkpoint that delays the metaphase/anaphase transition of a mitotic nuclear division until the spindle is correctly assembled and chromosomes are attached to the spindle.

Identifier: GO:0090267
Parent terms: is a positive regulation of cell cycle process; is a positive regulation of spindle checkpoint; is a regulation of mitotic cell cycle spindle assembly checkpoint
Regulates: positively regulates mitotic spindle assembly checkpoint signaling
Aspect: biological process
Evidence codes: IEA electronic annotation

Genes annotated directly (1):
- ANIA_05815 (aurora family serine/threonine-protein kinase): involved in, IEA
